kinetochore assembly
Canis lupus familiaris, Gene Ontology annotations

The aggregation, arrangement and bonding together of a set of components to form the kinetochore, a multisubunit complex that is located at the centromeric region of DNA and provides an attachment point for the spindle microtubules.

Identifier: GO:0051382
Parent terms: is a kinetochore organization; is a protein-containing complex assembly; is a membraneless organelle assembly
Child terms with annotated genes: CENP-A containing chromatin assembly (9); protein localization to kinetochore involved in kinetochore assembly (1)
Aspect: biological process
Evidence codes: IBA biological aspect of ancestor; IEA electronic annotation

Genes annotated directly (7):
- CENPC (centromere protein C): involved in, IEA; IBA
- A0A8I3PE27: involved in, IBA
- LOC612779 (histone H3.3A-like): involved in, IBA
- CENPW (centromere protein W): involved in, IEA; IBA
- MIS12 (MIS12 kinetochore complex component): involved in, IBA; IEA
- CENPA (centromere protein A): involved in, IBA; IEA
- LOC102154136 (protein MIS12 homolog): involved in, IBA; IEA

Genes annotated directly: involved in, IEA (9):
- CENPE (centromere protein E)
- CENPH (centromere protein H)
- CENPK (centromere protein K)
- CENPO (centromere protein O)
- CENPT (centromere protein T)
- CENPX (centromere protein X)
- DLGAP5 (DLG associated protein 5)
- POGZ (pogo transposable element derived with ZNF domain)
- SUGT1 (SGT1 assembly cochaperone of MIS12 kinetochore complex)

Further genes annotated to more specific terms (9):
- OIP5 (Opa interacting protein 5)
- CENPN (centromere protein N)
- CENPI (centromere protein I)
- NASP (nuclear autoantigenic sperm protein)
- HJURP (Holliday junction recognition protein)
- MIS18A (MIS18 kinetochore protein A)
- KNTC1 (kinetochore associated 1)
- ITGB3BP (integrin subunit beta 3 binding protein)
- CENPP (centromere protein P)
